Organism: Homo sapiens
Source: miEAA, GO Annotations indirect mature

microRNAs (55):
hsa-miR-548f-5p hsa-miR-144-5p hsa-miR-574-5p hsa-miR-340-5p hsa-miR-548x-5p hsa-miR-5093 hsa-miR-142-3p hsa-miR-548g-5p hsa-miR-190a-3p hsa-miR-4662a-5p hsa-miR-3688-3p hsa-miR-625-3p hsa-miR-5011-5p hsa-miR-411-3p hsa-miR-30c-5p hsa-miR-6867-5p hsa-miR-4789-5p hsa-miR-30a-5p hsa-miR-30e-5p hsa-miR-5695 hsa-miR-200c-3p hsa-miR-148b-3p hsa-miR-146a-5p hsa-miR-511-3p hsa-miR-30d-5p
hsa-miR-1277-5p hsa-miR-126-3p hsa-miR-138-5p hsa-miR-548aw hsa-miR-200b-3p hsa-miR-335-5p hsa-miR-548aj-5p hsa-miR-506-3p hsa-miR-148a-3p hsa-miR-4753-5p hsa-miR-1468-3p hsa-miR-379-3p hsa-miR-5007-3p hsa-miR-124-3p hsa-miR-203a-3p hsa-miR-584-5p hsa-miR-30b-5p hsa-miR-519e-5p hsa-miR-4495 hsa-miR-135a-5p hsa-miR-380-3p hsa-miR-584-3p hsa-miR-519d-5p hsa-miR-6507-5p hsa-miR-139-5p
hsa-miR-6768-3p hsa-miR-4455 hsa-miR-300 hsa-miR-515-5p hsa-miR-145-5p

microRNA set: positive regulation of connective tissue replacement (GO:1905205)
